NGF
Homo sapiens, Harmonizome dataset DGIdb Drug Targets 2026

nerve growth factor (beta polypeptide). This gene is a member of the NGF-beta family and encodes a secreted protein which homodimerizes and is incorporated into a larger complex. This protein has nerve growth stimulating activity and the complex is involved in the regulation of growth and the differentiation of sympathetic and certain sensory neurons. Mutations in this gene have been associated with hereditary sensory and autonomic neuropathy, type 5 (HSAN5), and dysregulation of this gene's expression is associated with allergic rhinitis. [provided by RefSeq, Jul 2008] (NCBI Entrez Gene Database, 4803)

Link: https://dgidb.org/results?searchType=drug&searchTerms=NGF
Set type: drug
Association: protein-drug associations by data aggregation and curation
Measurement: association by data aggregation

Genes (1):
NGFR
